GO term: negative regulation of myelination
Species: Bos taurus
Database: Gene Ontology annotations
Description: Any process that stops, prevents, or reduces the frequency, rate or extent of the formation of a myelin sheath around nerve axons.
Identifier: GO:0031642
Synonyms: down regulation of myelination; down-regulation of myelination; downregulation of myelination
Parent terms: is a regulation of myelination; is a negative regulation of nervous system process; is a negative regulation of cellular process
Regulates: negatively regulates myelination
Aspect: biological process
Evidence codes: IEA electronic annotation; ISS sequence or structural similarity

Genes annotated directly (2):
- TMEM98 (transmembrane protein 98): involved in, IEA; ISS
- TNFRSF21 (TNF receptor superfamily member 21): involved in, IEA
